retinal detachment
Mus musculus (genes given as human orthologs), Harmonizome dataset MPO Gene-Phenotype Associations

OMIM mapping confirmed by DO. [SN]. (Human Disease Ontology, DOID_5327)

Link: http://www.informatics.jax.org/searches/Phat.cgi?id=MP:0003099
Set type: phenotype
Association: gene-phenotype associations from phenotyping studies of knockout mice
Measurement: association by various assays depending on phenotype

Genes (11):
BEST1, BMP4, CDKN2A, EFEMP1, LDLR, MITF, PDGFRB, RHO, RPL24, SPARC, TCF7L1
